Organism: Homo sapiens
Source: PANTHER Pathway, Enrichment Map gene sets

Genes (22):
MYC, MAPK8, STAT1, MAPK12, MAP2K3, MAPK9, MAP2K6, MAPK13, MAP2K4, PLA2G4A, MAX, EEF2K, MKNK2, MKNK1, DDIT3, JUN, MAPK11, ELK1, MEF2C, BCL2, MAPK14, TXN

Pathway: Oxidative stress response
Identifier: P00046
